# Agranular insular area, posterior part

Organism: Mus musculus
Source: Enrichr library Allen Brain Atlas
Set type: genes expressed above or below the brain average in a brain structure
Resource: http://www.brain-map.org/

Up-regulated or higher (301):
Twist2, Sh3gl3, Tapbp, Ddit4, Ankrd60, Tmpo, Akirin1, Yju2, ZNF3, Hmbs, Tmem11, Utp4, Slc30a4, Ntrk3, Trpv2, Pde11a, Cebpa, Astl, Wrap53, Hddc3, Rasd2, Gnb4, Exosc2, Ocrl, Rcan1,
Pde6d, Nmur2, Ca3, Rom1, Mbd2, Cyld, Irx6, Insig2, Brd7, Spg11, Pick1, Gmpr2, Pik3ap1, Fpgt, Ift56, Mindy4, Slc17a4, Gimap8, Ppp1r3f, Dus4l, Abtb1, Vezf1, Ercc8, Fam120a, Cyp1a1,
Sfrp4, Fli1, Ccl5, Sh3bp1, Tslp, Crybb1, Bmp8a, Ndst2, Asah1, Hcrt, Dab2ip, P4ha3, Rnase6, Cldn17, Insyn2a, Pias4, Rnf151, Gnao1, Igsf21, Casp3, Samd4b, Ager, Cd180, Rars2, Rhbdl2,
PIH1D3, Pex12, Slc16a5, Acer1, Tbcd, Dgka, Ube2q1, Scn11a, Cwh43, Riox2, Serpina9, Egfl8, Lxn, Mgat2, Lamc1, Ankrd16, Prpf39, Espl1, Ap1g1, Aco1, Ash1l, E2f3, Tmem247, Cish, Nudt14,
Cox17, Grpr, Runx2, Cnr2, Mpdu1, Rnf138, Oprk1, Disc1, Adh5, Lrrn4cl, Ankra2, Rhoj, C5ORF52, Adora2b, Pax8, C4ORF33, Bace1, Aipl1, Ppp6c, Tmem9, Pitx3, Armc8, Lrp3, Nagk, Glis1,
Tnni3, Ostm1, Pik3r5, Gstm3, Cnnm3, C15ORF52, Ebna1bp2, KIAA0101, Tmub2, Eml1, Gng2, Csn3, Mcm7, Dkk2, P2rx1, Dut, Fdft1, Clic5, Zfp281, Slc30a7, Fbf1, OR2T8, Cd300ld, Kdm4d, Kctd10,
Islr2, Lins1, Plod2, Plk4, B3gnt2, Erap1, Chchd4, Dnttip2, Selplg, Riok3, Hnf1a, Rab43, Tpd52, Tyw2, Mrm3, Brpf3, Vps72, Runx3, C4ORF26, Hoxd4, Podnl1, Tctn2, Cwc22, Fras1, Nanos2,
Leng9, Slpi, Ambra1, Birc2, Fgf2, Mdc1, Kcnv2, Snx18, Megf8, Tmod4, Esrp1, Bpifb3, Pard3, Etnk2, Zmynd15, Slc5a1, Pax4, Xirp2, Rabif, Elk3, Cacna1b, Tlx2, Usp10, Tfdp1, Ssr4,
MORC2, Lgals12, Gamt, Adam10, Maco1, Dct, Kremen1, Fancg, Aldh3a1, Trp53inp1, Col20a1, Ecd, Aga, Hoxc11, Pdgfa, Stom, Lyzl1, Slx4, Pnlip, Lsm14b, Zfp830, Cst7, Lrriq1, Adcy6, Vps4a,
Polr3h, Mindy1, Ccdc54, Dusp22, Parp3, Pkdrej, Fstl3, Aph1b, Tspan32, Tent5a, Ssh1, Cpa5, C12ORF71, Cutc, Nr1i3, Emd, Sdk1, Zc3h12a, Lpcat3, Plekha3, Vps37a, Thoc3, Lmo7, Fdxacb1, Pyy,
E2f7, Btla, Ankrd2, C10ORF90, Taf6, Polr2f, Galnt5, Rbks, Ppp1r15b, Hoxc6, Zbtb10, Patz1, Mrps6, Pnrc1, Jag1, Cox6b2, Foxn4, Bmp4, Slc35a5, Otud7b, Aff3, Ndst1, Prss22, Lag3, Iho1,
Rab9, Ercc4, Irak1, Nynrin, Zbed3, Polr2k, Txndc15, Hint2, Eef1e1, Cdc14b, Phpt1, KIAA1462, E2f4, Ttll9, Npepl1, Cflar, Itga2b, ZNF395, Col23a1, Evx1, B4galt6, Alg6, Zfp697, Ptgr2, Or11h6,
Pde4b

Down-regulated or lower (300):
Acadl, Acrv1, Agtrap, Ahcy, Ahr, Aicda, Aldh18a1, Aldh1a2, Aldh1l1, Aldh9a1, Amacr, Ampd3, Ano1, Anxa1, Ap2a1, Ap3s2, Asb10, Bend3, Brdt, C11ORF70, C11ORF74, C11ORF94, C19ORF47, C20ORF141, C5ORF46,
C5ORF63, C8g, Cabyr, Camp, Caprin2, Cbln4, Cd5l, Cenpn, Ces5a, Cldn12, Cldnd2, Cma1, Cmklr2, Cmpk2, Col13a1, Crppa, Cryba2, Crygd, Ctif, Ctrl, Cyb5rl, CYP2C9, CYP4F8, Cyp51, Cyth4,
Ddx11, Ddx28, Ddx3x, Dennd1b, Dennd4b, Dera, Dnai7, Dock7, Dok7, Dpt, Dscam, Eaf2, Ears2, Efemp2, Eif4a3, Ell3, Enpp3, Enpp4, Eppin, Esco2, FAM127A, Fan1, Fbxo17, Fbxo28, Fbxo36,
Fchsd1, Fchsd2, Fgd4, Fgf14, Fibp, Fkbp9, Flt1, Foxa3, Ftcd, Fuz, Gemin7, Gjb5, Gjb6, Glb1l3, Gli1, Glrx, Gnrhr, Golph3l, Gpat3, Gpc6, Grhl2, Grk2, Gtpbp10, Gulp1, Hadhb,
Hal, Hapln2, Hat1, Hcn4, Hemgn, Hemk1, Hmga1, Hormad1, Hoxc9, Hspg2, Hus1, Hvcn1, Hycc2, Icmt, Igf2bp1, Il17rc, Il1r2, Il27ra, Il31ra, Ints4, Iqsec1, Irf7, Itgb1, Katnb1, Kcnj16,
Kdm2b, KIAA0040, KIAA1217, KIAA2018, Klk14, Krt40, Kyat1, Lamtor3, Lat, Lgals2, Lgals3bp, Lilrb4a, LOC100129924, LOC102723903, Lrat, Lrrc36, Lsamp, Lztfl1, Mad2l1, Map3k8, Mapk12, Marchf8, Marveld3, Mgmt, Mkrn2,
Mmp3, Mmp7, Mrpl32, Mrps11, Ms4a7, Msi1, Mthfd1, Mthfd1l, Mthfd2, Mthfs, Mtm1, Mtss1, Muc6, Myh13, Naga, Nags, Napepld, Ndor1, Nek8, Nemp1, Neu2, Nipal1, Nlrp3, Noxo1, Nt5c3,
Ntn4, Nubpl, Nudcd2, Nudt4, Odf4, Or13d1, Or1m1, Or51e1, Orc1, Pakap, Palb2, Pank2, Paqr6, Pard6g, Pcbd1, Pcsk4, Pde6b, Peli3, Pglyrp1, Pign, Pip4p2, Pla2g4a, Plaa, Plcb2, Plekhn1,
Ppp1r3b, Ppp4c, Prkra, Prr5l, Prss41, Ptgfr, Pgf, Pth, Rab17, Rab33b, Rab3il1, Rad51ap1, Rara, Rarres2, REG1B, Rpn2, Sall4, Scfd1, Sclt1, Scn7a, Sdhaf3, Sdsl, Sema4d, Serp1, Wbp4, Sfr1,
Sgcg, Sh2d4a, Shd, Six6, Slc12a8, Slc17a2, Slc28a2, Slc2a4, Slc35e1, Slc39a13, Slc44a3, Slc5a12, Slc5a8, Slc9a8, Smc5, Smpd2, Smtn, Sntb1, Snupn, Spast, Srebf1, Stat3, Sult6b1, Syde1, Taf9b,
Tagln2, Tap2, Tbc1d25, Tbx2, Tcaf2, Tcf7l1, Tead1, Tex101, Them5, Thsd4, Tktl1, Tlcd4, Tmco1, Tmem106c, Tmem114, Tmem185b, Tmem236, Tmem41a, Tmem52, Tmx1, Tmx3, Tob2, TP63, Trim31, Trim9,
Trmt11, Trmu, Tsen15, Tspan12, Tspan8, Ttf2, Uck1, Utf1, Vsig10, Wdfy4, Wdr31, Wnt2b, Wnt6, Wnt8b, Xaf1, Zcrb1, Zdhhc11, Zfp182, Zfp423, Zfp426, Zfp560, Zic3, ZNF726, ZNF778
